# reticulate acropigmentation of Kitamura

Organism: Rattus norvegicus
Source: Alliance of Genome Resources disease annotations
Evidence codes: IEA electronic annotation

A pigmentation disease characterized by lesions that initially arise as letiginous, hyperpigmented macules in a reticular pattern on the dorsal aspect of the hands and feet. Over time, lesions may spread proximally and may darken; palmoplantar pitting and dermatoglyphic disruption may also be present.

Associated genes (1):
- Adam10 (ADAM metallopeptidase domain 10): implicated via orthology, IEA based on ADAM10 (Hsa)

Identifier: DOID:0060258
Synonyms: Acropigmentatio Reticularis; Kitamura Reticulate Acropigmentation; RAK; RAPK; Reticulate Pigmentation of Kitamura; RPK
Parent terms: is a Dowling-Degos disease
